# tau-protein kinase activity

Organism: Homo sapiens
Source: Harmonizome dataset GO Molecular Function Annotations
Set type: molecular function
Association: gene-molecular function associations from curated gene annotations
Measurement: association by literature curation

Catalysis of the reaction: ATP + tau-protein = ADP + O-phospho-tau-protein. (Gene Ontology, GO_0050321)

Genes (12):
GSK3B, PRKAA1, GSK3A, BRSK2, PHKG2, PHKG1, CDK5, BRSK1, MARK1, MARK2, MARK4, CSNK1D

Link: http://amigo.geneontology.org/amigo/term/GO:0050321
